Gene set: GOBP_REGULATORY_NCRNA_MEDIATED_HETEROCHROMATIN_FORMATION
Species: Homo sapiens
Database: MSigDB 2026.2.Hs, GO biological process
Description: regulatory ncRNA-mediated heterochromatin formation
Exact source: GO:0031048

Members (30):
- HNRNPK (heterogeneous nuclear ribonucleoprotein K)
- DNMT3L (DNA methyltransferase 3 like)
- C19orf84 (chromosome 19 open reading frame 84)
- PIWIL1 (piwi like RNA-mediated gene silencing 1)
- DNMT3A (DNA methyltransferase 3 alpha)
- SPEN (spen family transcriptional repressor)
- TDRD5 (tudor domain containing 5)
- PARTICL (promoter of MAT2A antisense radiation-induced circulating long non-coding RNA)
- SPIN1 (spindlin 1)
- PTENP1-AS (PTENP1 antisense RNA)
- DDX4 (DEAD-box helicase 4)
- PIWIL4 (piwi like RNA-mediated gene silencing 4)
- ARB2A (ARB2 cotranscriptional regulator A)
- TDRD1 (tudor domain containing 1)
- EZH2 (enhancer of zeste 2 polycomb repressive complex 2 subunit)
- ERI3 (ERI1 exoribonuclease family member 3)
- TDRD9 (tudor domain containing 9)
- FKBP6 (FKBP prolyl isomerase family member 6 (inactive))
- PIWIL2 (piwi like RNA-mediated gene silencing 2)
- SPOCD1 (SPOC domain containing 1)
- HNRNPU (heterogeneous nuclear ribonucleoprotein U)
- ERI1 (exoribonuclease 1)
- TDRD3 (tudor domain containing 3)
- MAEL (maelstrom spermatogenic transposon silencer)
- NRDE2 (NRDE-2, necessary for RNA interference, domain containing)
- TDRD12 (tudor domain containing 12)
- ZNFX1 (zinc finger NFX1-type containing 1)
- MOV10L1 (Mov10 like RNA helicase 1)
- ARB2BP (ARB2 family member B, pseudogene)
- ERI2 (ERI1 exoribonuclease family member 2)
